microRNA set: 23184950
Species: Rattus norvegicus
Database: miEAA, miRBase Pubmed precursor

microRNAs (1):
- rno-mir-7578
